Organism: Homo sapiens
Source: ChEA3 tissue library, innate immunity
Content: genes co-expressed with the factor in samples of this tissue

Co-expressed genes (300):
TMEM69, CD53, PTPN6, ELOVL1, LTAP1, ARPC2, SDHB, ARL11, ATP6V0B, ADIPOR1, BCKDK, PLPBP, FERMT3, SH3BGRL3, PTDSS1, RNPEP, TCIRG1, SSR2, MAPKAPK3, PHAF1, ATP6AP1, C14orf119, ATP5MC3, ARPC3, CERS2,
LPXN, USB1, RAB5IF, RPS6KA1, KXD1, LTBR, PPP1R11, ARHGAP30, DOK3, PRR13, PLIN3, BIN2, PYCR2, SPG21, MTMR14, TCTA, STXBP2, DPAGT1, TTC31, CYC1, CNIH4, PACSIN2, TOR2A, RNASEK, SUPT4H1,
NAA20, HM13, GALE, VPS29, VPS11, MPV17, CPT2, CFL1, DNTTIP1, ARPC1B, NCLN, DDOST, PISD, ALDH3B1, RABGGTA, PRKCD, ILK, HMGXB3, ATP5PB, COMT, CHTF8, ARHGDIB, ALDOA, FYRD1, PSMA1,
LIMK1, S100A11, BAK1, VPS37C, DCTD, LASP1, C2CD2L, SELENOF, DEDD2, PFDN1, FGR, METTL13, GYG1, DNAJB12, PGD, TIRAP, ESRRA, FLAD1, BET1L, UQCRC1, HCLS1, PPCS, ITPRIP, PRDX3, MDH2,
WWP2, CSRP1, ATP6V0E1, ATG7, COLGALT1, GIT2, NDUFAF3, ATP5MC2, SLC25A5, FCER1G, EIF4H, MYO1F, AUP1, SHKBP1, SLC39A1, ITGAX, ARPC4, ANXA11, CHCHD2, M6PR, COMMD9, ATG4A, MTX1, EIF3D, SLC25A6,
B4GALT3, WASF2, PSMD8, WDR1, ARF1, TMBIM1, MRPS15, MRPL34, ARAP1, TSG101, ZDHHC5, SDHD, GBA1, DAZAP2, KCNAB2, VASP, OTUB1, SLC7A7, BABAM1, UNC13D, LAMTOR5, COPG1, ATF6B, RAB1B, SLC9A1,
AKR1A1, SLAMF8, GRPEL1, CSTB, ABITRAM, RGS19, HIGD2A, BTK, FKBP1A, CHCHD4, TMED9, ATP6V0D1, PFN1, LAT2, TMX2, TPP1, TMEM127, MRPS7, JAGN1, RAC2, CLN3, NOP10, HADHB, MEA1, TMEM214,
MRPS22, GPSM3, IPO13, ATP5F1C, SCAMP2, CTC-435M10.3, ARRB1, NRBF2, CENPBD1P, VPS25, CIAO2A, DUSP6, PPP2R5A, COPS5, UFC1, MRPL16, MOGS, STYXL1, ITGB2, STAT6, DDX28, TKT, PSMC2, FKBP15, ALAS1,
ZYX, SNX17, SASH3, OXA1L, ZNF576, LGALS9, TEX264, VAC14, SNRPC, CHST11, ZW10, CNDP2, CENPBD2P, HPS1, TGOLN2, HDDC2, ARMH3, ADPGK, SDHC, EIF2B2, WBP2, TWF2, SIGLEC9, SLC25A11, DAP3,
TMEM11, NCKIPSD, ANXA2, TMEM63A, CARS2, CLIC1, CYB561D2, TMEM150A, INPP5K, PRDX6, NDUFS3, ALG3, LPCAT3, ATP6V1F, TMEM179B, NR1H2, FBXW5, LDLRAP1, CDC42SE1, GGA1, SLC29A3, CTSH, TMEM53, GRK6, CD300C,
TPMT, NDUFB4, FLII, TPK1, COQ9, EIF4EBP1, PSMA7, NDUFB9, GLIPR2, CDK5, RAB5C, ATP6V1B2, SRPRA, TMEM164, DECR1, TRAF7, GET3, HSF1, DNM2, OVCA2, SUMO3, SEC13, SIRPA, ATOSB, IKBKE,
SFT2D1, ATP5MC1, TMC6, PCTP, TAGLN2, APEH, APEX2, COPS7A, SUN2, DAP, HPCAL1, MRPL2, DHRS7B, NDUFA8, CYSTM1, GSS, ATP5F1B, YIPF3, CAMTA2, NIT2, PGM2, ASCC2, LGALS8, QARS, ACO2

Transcription factor: MLX (MAX dimerization protein MLX)
